Organism: Danio rerio
Source: Gene Ontology annotations
Aspect: biological process
Evidence codes: IEA electronic annotation; IMP mutant phenotype

Genes annotated directly (3):
- rbm24a (RNA binding motif protein 24a): involved in, IMP PMID:32170011
- tent4a (terminal nucleotidyltransferase 4A): involved in, IEA
- tent4b (terminal nucleotidyltransferase 4B): involved in, IEA

GO term: negative regulation of nuclear-transcribed mRNA poly(A) tail shortening
Any process that decreases the frequency, rate or extent of poly(A) tail shortening of a nuclear-transcribed mRNA. Poly(A) tail shortening is the decrease in length of the poly(A) tail of an mRNA from full length to an oligo(A) length.
Identifier: GO:0060212
Parent terms: is a regulation of nuclear-transcribed mRNA poly(A) tail shortening; is a negative regulation of nuclear-transcribed mRNA catabolic process, deadenylation-dependent decay
Regulates: negatively regulates nuclear-transcribed mRNA poly(A) tail shortening
